regulation of locomotion
Bos taurus, Gene Ontology annotations

Any process that modulates the frequency, rate or extent of locomotion of a cell or organism.

Identifier: GO:0040012
Parent terms: is a regulation of biological process
Regulates: regulates locomotion
Child terms with annotated genes: negative regulation of locomotion (134); positive regulation of locomotion (302); regulation of chemotaxis (88); regulation of cell motility (519)
Aspect: biological process
Further genes annotated only to more specific terms: 535
Evidence codes: IEA electronic annotation

Genes annotated directly: involved in, IEA (4):
HTR1D, CHRM1, LRRK2, CHRM4
